# clinicopathological

Organism: Homo sapiens
Source: Harmonizome dataset GeneRIF Biological Term Annotations
Set type: biological term
Association: gene-biological term associations from literature-supported statements describing functions of genes
Measurement: association by literature curation

Genes (245):
TNF MCM2 BCL2 CDH1 MMP11 ARID1A MIR34C CDH3 NOTCH1 ATIC FGFR1 APAF1 MIR519A2 XRCC1 ESR2 ZEB2 EGFR MIR181C GSTP1 PTEN SLC25A43 XRCC3 CEBPA MIR210 MAD2L1
HIF1A EDNRB RARB YBX1 RETN PLCB1 FLT1 ID2 CLDN1 DNM2 BIRC7 AFP ATM MIR497 PAX3 VEGFC AR ANG TP53 GRAMD4 BRCA2 RB1 SFN SPARC SERPINB5
KRT19 TYMP CDKN2A CTSD MIR21 CTNNA1 NOTCH2 CHFR XIAP HSPA5 CTNNB1 MMP9 MIR181A2 PIK3CA NQO1 MIR126 NFE2L2 TERT CASP3 KDR EDN1 NT5E BRAF LAPTM4B IL7R
BRCA1 CLIC1 TYMS MAPK3 LDHA CEACAM3 CCR5 DNMT1 EZH2 ALK GLS GPC3 BMI1 KRAS SLC7A5 CISD2 MDM2 CTSB ALDH1A1 MIR101-2 CAPN1 RIOX2 CCND2 FADD PPARG
OGG1 MLH1 BCL2L1 RELA CD28 RET MYCL MFSD2A SLC2A1 IGFBP3 PDCD4 CD40 TFF3 MIR32 CTTN EZR CXCR4 RAD51 BAG1 NR1H4 SGO1 DPYD PODXL MTHFR MRE11
BSG ADIPOR2 IL7 MTOR SRC RUNX1 MIR203A CEBPB KMT2A MDK TGFB1 ADIPOR1 MECP2 HPSE SIK3 CA9 AMACR EPHA2 RASSF1 CDH2 TPM3 MAPT MET FCGBP RHOA
BAP1 PCNA PROM1 CRTC3 MIR34B CYP2D6 PGR MMP2 ITLN1 APC CXCL8 DAPK1 CEBPD ESR1 ATXN1 MUC1 SCGB2A2 DNMT3B MCL1 SIX1 TP73 RUNX3 UBE2C CCNB1 FAM162A
RPS6KA6 SOD1 MKI67 PTP4A3 MIR15A RAB27B FLT4 SELENON MPL RAD50 VEGFA TNFRSF11B GRN CCR2 MIR101-1 IFNA1 CD44 CLDN2 PSCA FABP5 MSH2 SHBG CDKN1A EFNA1 CAV1
PML BIRC5 JUP MCM5 ATP6V0A1 AURKB CYP2W1 CD24 TET1 ASNS SERPINE1 SOX11 CACYBP PLAU PARK7 NDRG1 DNMT3A CTSL PIWIL1 PTK2 PTGS2 SLIT2 ERG MIR485 PDGFB
MIR519A1 IGF1 LGR5 TARDBP MAPK1 PIWIL4 LGALS3 RSF1 TIMP2 CCR7 WWOX STAT3 DNAAF4 ERBB2 MIR204 MAML2 CCND1 ADIPOQ MGMT PLA2G4A
